Unclassified sulfur oxidoreductases, disulfide as acceptor (OXRSD-U)
Drosophila melanogaster, FlyBase gene groups

Identifier: FBgg0001700
Parent terms: subgroup of Sulfur oxidoreductases, disulfide as acceptor (OXRSD)

Members (2):
- MsrA (Methionine sulfoxide reductase A)
- SelR (Selenoprotein R)
